# RHOXF2B (Rhox homeobox family member 2B)

Organism: Homo sapiens
Source: ChEA3 tissue library, upper GI
Content: genes co-expressed with the factor in samples of this tissue

Co-expressed genes (300):
RHOXF2, LRGUK, FRG1GP, PARD6A, APOC1P1, IFIT5, HEATR6, SFI1, TRAV39, RBM17P3, SLC10A4, SULT1A1, NRBF2P4, MYADML, RFX4, RP11-154D6.2, CYP51A1P3, SLC6A2, UBE3AP2, ZSCAN4, RP11-766F14.2, RP11-364B14.3, SENP7, ANKRD26P3, RP6-159A1.2,
XKR4, NOG, RP11-484L7.1, CH17-260O16.1, ZNF280B, CATSPERQ, CLVS1, KLHL30, ACTL6B, ARID3A, ZSWIM5, MON1A, SOCS2, GAPDHP64, HTATSF1P1, MIMS1, RP11-179A10.2, RP11-163O19.16, RPL12P23, SPATA4, CDIN1, SOX11, LRTM1, KCNA3, NABP1,
RP11-366L18.1, AC026248.1, SPATA17, RP11-567O18.1, PLD5, MAEA, PRCP, TOGARAM2, ZNF268, FADS3, ENTPD2, SYT14, RILP, SLC3A1, GS1-124K5.2, RP11-93O17.2, ZNF26, HMGN1P14, CADPS, RP13-93L13.2, HS3ST3B1, GDF9, CLGN, BACH2, OR2AH1P,
OSBPL6, RP5-994D16.11, SLITRK2, RP11-358L22.2, GMFB, GPM6A, RP11-217O12.1, SLC13A5, SHOX, RPS20P22, SCRG1, RPL12P16, PLEKHA3, ZNF426, CRB1, KLLN, RPS3AP46, PPARA, ME2, RP6-218J18.2, TTC21A, ZNF688, NR6A1, SLC2A4, CALB1,
MYOG, HS3ST1, CACNA1A, SNRPGP15, NOP56P1, TTLL5, TTC39C, MIXL1, COX7B, EYA1, MAP2K4P1, TRIM41, NKX3-1, CNTLN, C17orf75, PCDHB9, HMGB1P32, RP11-347C12.9, GRIN2A, RIC8B, SCIN, HEPACAM, TPH1, CDA, AC004386.4,
NTNG1, AC006509.7, MPP3, BAP1, RIC3, WFDC11, MIA2, PCDHB1, MTO1, PLA2G4C, RPSAP48, PCNX2, PCDHGA10, MUC12, ESRRB, TTC19, CTD-2299E8.1, IREB2, RP11-22C8.1, IAPP, PLCE1, WIPF3, RP11-229P13.2, SENP5, SHROOM1,
SLC30A7, RP11-133K1.1, RP3-455H14.1, OR9Q1, RP11-290O12.1, ZNF414, MARCHF6, SLC35E4, FRK, RPL34P1, LMO3, SUMO2P16, HSCB, UBE2W, PRRG3, ZNF397, ZNF70, BICC1, ADAM17, EEF1A1P31, WEE1, SINHCAFP3, RP11-93H10.1, PGBD4, AC098614.3,
NIFKP4, SLC36A4, RP1-22N22.1, PPM1N, PRSS36, PAN3, CCNI2, C2CD2L, RPL32P3, CTC-429P9.4, USP8, GIGYF1, GTF2IP13, BRI3BPP1, GPR32P1, ANKRD1, TMEM106B, RDH11, C2orf81, KCNJ2, RP11-486M3.2, LYRM7, SRSF4, RP11-617J18.1, RPS7P13,
MRPS18BP2, RSKR, GLULP5, OR8B6P, PMPCB, ATAD3C, HSPA8P17, TBC1D7, CEP43, CXorf65, SRGAP1, TNFSF13B, SLC60A2P1, OR5BE1P, RP11-354K4.1, USP27X, HNRNPA1P72, KCNQ5, RP11-628J14.1, PIP5K1P1, RP1-206D15.5, APOOL, RP11-509M23.1, GPR22, POTEC,
TRABD2A, PTEN, KLHL34, ZNF7, MEIS2, BROX, RP1-321E8.4, SDC3, RP11-325O24.5, OR4G2P, ST18, CPB1, ATP5F1AP2, ZBTB20, PAX5, THUMPD1P1, RPS7P14, AC254788.1, XXBAC-BPGBPG34I8.2, OR4C50P, MGAT2P1, CNOT6L, GCNT4, L2HGDH, CASQ1,
TCTN2, YIPF4, GVINP2, GLB1L, UBE2V2P1, G6PC3, ADGRF5P1, TNRC6B, SSX3, BTBD7P1, SCYL3, RGS16, RP1-34L19.1, LCMT2, ZNF557, RP6-43L17.1, LGALS14, ANAPC15, ZBTB46, TDRD12, ENSAP2, GET1, SARDH, UGT2B11, ANKRD36BP2,
DRC8, NCAPGP1, CEACAM3, ZNF221, ADAM12, EIF3LP3, ACRV1, AACSP1, SIX3, PCDHA12, DCD, MSR1, SLC35A5, TTC9B, MTHFD2L, SKP1, NPFFR1, GSTM3, RP11-644F5.10, TNFRSF13C, GAD1, CEP170, CCDC170, ELL2P3, ECT2L
